Compound: MUNDULONE
Species: Homo sapiens
Database: DGIdb

Targets (4):
- CYP3A4 (cytochrome P450 family 3 subfamily A member 4): DTC
- HPGD (15-hydroxyprostaglandin dehydrogenase): DTC
- MAPK1 (mitogen-activated protein kinase 1): DTC
- TP53 (tumor protein p53): DTC
